GO term: nuclear retinoic acid receptor binding
Species: Gallus gallus
Database: Gene Ontology annotations
Description: Binding to a nuclear retinoic acid receptor, a ligand-regulated transcription factor belonging to the nuclear receptor superfamily.
Identifier: GO:0042974
Synonyms: RAR binding
Parent terms: is a nuclear receptor binding
Child terms with annotated genes: nuclear retinoid X receptor binding (4)
Aspect: molecular function
Evidence codes: IBA biological aspect of ancestor; IEA electronic annotation

Genes annotated directly (2):
- MED1 (mediator complex subunit 1): enables, IBA; IEA
- MED1L (mediator complex subunit 1 like): enables, IBA

Genes annotated directly: enables, IEA (6):
A0A8V0ZU65, ACTN4, CNOT1, CTBP2, NRIP1, SNW1

Further genes annotated to more specific terms (3):
- ARID5A (AT rich interactive domain 5A (MRF1-like))
- VDR (vitamin D (1,25- dihydroxyvitamin D3) receptor)
- A0A8V0ZYL9
